# positive regulation of toll-like receptor 2 signaling pathway (GO:0034137)

Organism: Mus musculus
Source: miEAA, GO Annotations indirect mature

microRNAs (30):
mmu-miR-129-1-3p, mmu-miR-129-2-3p, mmu-miR-129-5p, mmu-miR-136-5p, mmu-miR-142a-3p, mmu-miR-181a-5p, mmu-miR-1896, mmu-miR-212-3p, mmu-miR-216a-5p, mmu-miR-216b-5p, mmu-miR-223-3p, mmu-miR-290a-5p, mmu-miR-292a-5p, mmu-miR-3064-5p, mmu-miR-3084-3p, mmu-miR-3085-3p, mmu-miR-3110-5p, mmu-miR-329-3p, mmu-miR-340-5p, mmu-miR-342-3p, mmu-miR-362-3p, mmu-miR-433-3p, mmu-miR-465a-5p, mmu-miR-465b-5p, mmu-miR-465c-5p,
mmu-miR-466q, mmu-miR-5101, mmu-miR-669b-5p, mmu-miR-758-3p, mmu-miR-877-5p
